FYPO:0010060
Schizosaccharomyces pombe, PomBase single-locus phenotype annotations

Identifier: FYPO:0010060

Genes whose perturbation gives this phenotype (2):
- cdc42 (Rho family GTPase Cdc42): cdc42+ (wild_type, Knockdown, microscopy) PMID:41855172
- tor2 (TORC1 serine/threonine protein kinase Tor2): tor2+ (wild_type, Overexpression, Western blot assay) PMID:28041796
